Organism: Rattus norvegicus
Source: Alliance of Genome Resources disease annotations
Evidence codes: IEA electronic annotation

Associated genes (1):
- Rdh12 (retinol dehydrogenase 12): implicated via orthology, IEA based on RDH12 (Hsa)

Disease: Leber congenital amaurosis 13
A Leber congenital amaurosis thatis characterized by mild or absent hyperopia, transient improvement of visual acuity, and eventual macular atrophy with severe disease progression and has material basis in mutation in the RDH12 gene on chromosome 14q23.3.
Identifier: DOID:0110330
Synonyms: LCA13; RDH12-RELATED CONDITION
Parent terms: is a autosomal dominant disease; is a autosomal recessive disease; is a Leber congenital amaurosis
